Organism: Homo sapiens
Source: Harmonizome dataset GDSC Cell Line Gene Expression Profiles
Set type: cell line
Association: gene-cell line associations by differential expression of gene across cell lines
Measurement: gene expression by microarray

High expression (272):
RPS6KC1, ATG4A, UPF3B, CYP11B2, PHTF2, SDHAF3, EPC1, TMEM14A, MYO19, KCNQ1DN, PCCB, PPFIA2, ADCY10, RMST, GNG4, KRT35, GRM5, DAZL, KCNMB2, LCT, KIF1A, APBB2, NDUFB3, TCF15, DLX6,
KLHL41, MYF6, OSBPL7, IFT57, NDUFB6, GNPAT, TPSD1, PSMC3IP, INSL5, INTS7, POLR3K, GAD2, CHN2, RABIF, HAPLN2, KCNA1, USP13, MIP, FHL5, DGKB, ERO1B, TRPC7, FXYD6, SEM1, NUP205,
PGAM2, CRB1, JPT1, RBFOX1, NTS, YBX1, RCAN3, HTR1D, SPOCK3, CTAGE1, GABRB3, ROBO1, CCKAR, SMYD2, TNNI3K, EPHA7, FGF12, TAS2R10, TRPM3, DLX5, RFC4, MMP26, RSPH6A, FBXO40, KHDRBS2,
CACNA2D1, CCKBR, BEX3, TUBG1, SNAPC2, OPRPN, CTNND2, ADGRA3, NOS1AP, SCN3A, SNRPF, DYNC1I1, BPNT1, MYH8, SNAPC5, ITIH2, TENT4A, TOPBP1, ASCL1, ACP1, EPX, DUSP7, POU4F2, SELENOW, BRIX1,
PAK3, PLN, ATF7IP, PFN2, OBP2A, GRIA2, COX17, RBBP4, MGAT3, PROX1, MGAT4C, ERI3, LLGL1, RIC3, MXD4, GPT, TUBA1B, PRPS1, SMR3A, TMEM106C, SLC9A3, CEP112, SLC25A5, MSH6, DNALI1,
GH2, KMT2D, PTPRO, PEX5L, SNHG14, TIMM17A, KLF15, PKD2L2, PDE12, CEP72, TRERF1, UBE2NL, SERPINA7, FGF23, CILK1, CYP19A1, CCDC28B, CENPF, SCAND2P, ACTL6A, LIN7A, ATP5IF1, NRXN1, KCNK2, EIF2B3,
SRP9, PGRMC1, DCX, TLX1, COX7A2, CYP2A6, PCNP, PRR4, FAN1, DDX25, CBFA2T2, STRAP, NDUFA5, MRPL42, CLCN4, GPM6A, IL12RB2, POLR2D, CDKAL1, SIX6, NT5C, SMAD9, PON1, SYT1, SV2B,
AMHR2, DUSP26, PHF8, OTULINL, NPPA, CRYGC, PSIP1, ABLIM2, THOC2, MAGEB4, ARHGEF9, SNAPC3, MARCHF6, LARP4, NDUFS3, CDH8, CBX1, KIF5C, CSRNP3, LMO3, COX7B, SNTG1, ADGRL3, NR2E3, PIK3R4,
EIF4G2, B3GALT5, CYCS, POU6F1, NKRF, MAPT, GRIK1, INSM1, MSTN, EFCC1, SPAG11B, GPR85, REEP1, MYO3A, SLC4A10, DLEC1, GRIK4, RBMXL2, NOP10, CDK5R2, GRM8, FETUB, DDC, STYK1, STXBP5L,
ERC1, COPG2IT1, CSN1S1, FANCL, PSMB2, NSF, TM6SF2, TLE5, TAGLN3, LSAMP, HOXD10, FOXD3, SYNPO2L, CNTNAP2, FASTKD3, RAN, TXNL4A, LSM7, IFNA14, SCN2A, LGI2, COX6A1, CTPS1, NNT, NOL4,
COX5A, DNMT3B, RPA2, ZBTB6, SLC9A7, DCLK1, CD47, MSH2, SARNP, MRPL3, FOXI1, PBOV1, SLBP, BEX1, TUBA1C, HRH3, PLA2G5, CTNNA2, SLC5A2, EPB42, RIC8B, DBR1

Low expression (142):
PRMT7, BCL10, SLC10A3, RBM22, UBP1, DECR2, ITGB4, RNF2, WDR46, WWP2, DNAJB2, RAB11FIP5, WSB1, BCAP31, ARL8B, ZNF217, EHD1, ADARB1, STXBP3, MAP4, P2RX4, MCM3AP, MED15, ITPR1, SETD2,
PRPF6, SETD1B, EMD, ERCC2, PEX3, MICALL1, XPC, MAN2A1, ATG7, INPP5E, STX4, VEGFA, SNX3, BRWD1, SLC1A5, DNPEP, ERGIC3, RNF141, CAPZA1, ISG15, NDST2, KLHL18, QSOX1, TMEM63A, TBL3,
SLC26A6, GEM, NKTR, STK24, ERBIN, TBC1D9B, NADSYN1, DHRS3, PDCD6IP, EEF1D, CSTB, GLB1, PSKH1, FBXO7, GRINA, TRIM8, ACTR8, SLC9A8, METRN, LGALS1, ZFP36L1, SMAD3, LASP1, CEP164, ABCA7,
PPARD, RASA1, SMARCAL1, ERLIN2, IPO8, ARHGEF1, MAT2B, POLDIP2, PPM1F, KLK5, ZNF507, SYF2, RBM5, HOXC8, ZFYVE26, MBOAT7, ZNF75D, NFKB1, JOSD1, ZFX, MAN2C1, MAFF, PGLS, TONSL, WDR59,
PPP4C, RBKS, LRRC31, PITPNA, HTR2A, FOXO3, TGM2, MTG1, TRIM33, TMBIM1, RRP12, YPEL5, TRIOBP, SMARCC1, SERINC5, TENT2, KDSR, KIFC3, TP53, TNIP1, VPS35, ITPRID2, DNAJC3, STX16, TRADD,
GPAA1, IGHMBP2, GLG1, RAP2C, TEAD3, SSR4, ASCC1, RAB3GAP1, FHOD1, PITPNM1, H2AC11, SEC24C, LARS2, PURA, SBNO1, ARPC4, GNAI3

Gene set: NCI-H2081
disease: carcinoma; classic small cell lung cancer (lung primary) (Cell Line Ontology, CLO_0008046)
